Gene set: VCAP
Species: Homo sapiens
Database: Enrichr library ARCHS4 Cell-lines
Set type: genes most highly and specifically expressed in a cell line or tissue across uniformly processed public RNA-seq samples
Resource: http://amp.pharm.mssm.edu/archs4

Genes (2395):
OR10AB1P, LENG9, LRRC31, SACK1F, OPRK1, TBX3, TMEM86A, TMEM79, HSD17B6, SMIM23, CEND1, RPL6P12, HELT, USP54, ZC3H4, FAM135B, KIF16B, MUC20, BTBD17, PCDHA14, CCNJ, EMILIN3, HSD17B14, ZNF772, AMELX,
PCDHB8, TLL2, SNAI1P1, NTM, EML6, NEDD9, TTC3, PXDNL, ASIP, SSX3, OR9A4, SHROOM1, PCDHB5, ZNF587B, ABCC4, FHDC1, PDZRN3, ADGRL1, TMEM125, IGSF5, ELOA3DP, KRTCAP3, ALOX12B, RGS3, ASRGL1,
SCMH1, PLPP1, ZNF761, ACTL6B, SPMIP6, HOXC6, NBEAP1, ADRB2, OR1Q1, PPM1E, HGD, CLDN8, BSPRY, KCNK15, SRCIN1, ADAMTSL1, DEPTOR, PC, SDK1, LCN12, ZNF285, SCRT1, UTRN, SLC19A1, PLA2G4E,
ZNF525, MSI1, CPNE4, CTSF, OVOL3, TAS2R38, SLC46A1, MTND4P29, SYVN1, TBC1D30, P2RX2, ZNF571, TCEA3, SMCO4, PF4V1, HGF, PCDHGA6, UNC5A, CD27, RERE, RAB27B, RTN1, TESMIN, RPL27AP, RNLS,
BDH1, TSPAN9, GASK1B, ARSDP1, TAL2, WDR93, ID4, ATG9B, CCDC60, PDSS1P1, ATL3, GRID2IP, KDM4B, ELAVL2, RBM4, IDH2, NEFL, SMPDL3B, ARSH, ACOX2, FKBP2, SYP, CEMP1, BLNK, ADD2,
NAALAD2, CLCN4, CES5AP1, HDX, ACADL, CKB, RAB11A, ZNF467, ANKK1, CFAP144, KCNK3, NALF2, BCKDHA, ITGB1BP2, NUDT22, PRKD1, WNT2, LRRC63, STARD3NL, HIGD1AP8, GATA2, HNRNPA0, ALK, SYTL2, VGF,
DDX3Y, GNAQP1, PEG3, GPR32, GP1BB, FLAD1, TRPM4, ATN1, PPDPF, CDKL2, TUBB4BP2, SLC35E1, AGR2, ADCY2, GUCY1B1, PACS1, FAM30C, FRMPD2, FAM193A, CYP39A1, CD8A, UGT1A3, TG, NTN3, PFN3,
SIGIRR, BEND4, SYTL1, HINT1P1, RALGAPA2, FAAH2, CPAMD8, FAM13C, SLC22A10, DDX11L9, FBXO41, ZNF841, GPR78, SLC7A10, B3GALNT1, CSMD2, DSG1, FSCN2, CNGA1, FLNB, TMEM184A, HOXA11, EXPH5, MYH14, ZMYND12,
TTC12, PLD6, TLCD5, MAML3, RLN2, HNRNPCP7, RRAGD, PWWP3B, B4GALNT4, CBR3, GJA3, CCDC149, PPM1H, TMEM229B, SLC35E2B, SPINK5, DDC, AIFM3, SH3RF1, ART1, AK5, LRRC43, KIAA1958, STON1, LMTK1,
MAP2K6, MYO7A, KLHDC9, FN3K, ZNF660, PCDHB9, OR5H8, TRPM2, ATP8A2, KLK4, PPFIA2, OPRL1, NKPD1, SCNN1D, SYNE4, PBLD, SPOCK1, CFAP70, HOXA10, CLCN1, SERPINE3, MCCC2, LHFPL7, HEBP2, EPHX3,
KRT18P6, HK3, TMSB4Y, KBTBD11, SLC3A1, VEGFB, TSNARE1, RLN1, DIP2A, TRIM75, MAP7, ZNF861P, CCNP, NEIL1, IGLCOR22-1, LRIG1, THRB, P2RX5, ZNF560, HERC6, SLC10A5, MUSTN1, ZNF432, MARK2, ZNF662,
KIR2DL1, LRRC26, SNURF, SMPD3, OCLN, ZNF875, HMGB3P22, CHST8, SEPTIN3, SLC45A1, NOVA2, NUPR1, CARNS1, GAL3ST2, SHC2, SNRPN, CES5A, MARCHF11, ACOXL, ZFHX3, KRT19P2, OLFM2, MYO6, TOLLIP, CGNL1,
FAM30B, STOML3, TMC4, NLGN4Y, SSTR1, DEFB126, SHROOM3, KIF1A, PCDHB11, PHGR1, EPHB6, KRT19P4, FES, GLB1L2, CCDC166, VWA5B1, PRR7, BCL2L10, NKX2-1, ATG2A, FBXL15, CCDC154, TGIF1P1, GATA5, ZNF830,
NPTX2, EEF1DP3, MME, TMEM68, CRHBP, NAA40, PDZD2, MCCC1, PHYHIPL, CCDC92B, AQP12A, OR9A1P, SV2B, NKAIN1P1, ADCY6, TECTA, CFAP65, ZNF682, TMEM38A, CD8B, CNFN, FNDC11, KLC2, RDH12, NCOA2,
ABCA2, ADCYAP1, ADPRH, POU3F3, GABRR2, NAPA, RALGPS1, CNDP2, TNFRSF18, SLC60A1, APBA1, SCGB3A1, LINGO1, FBXL7, ADAMTS3, CPSF1P1, CGN, LRRC24, DIPK1B, ACRV1, ARID1B, TACR2, DNAJA4, PLCB2, MBOAT2,
NAT8B, TAS1R3, IGHEP2, DSC2, MRPS18CP6, ANOS2P, MT3, SPTBN2, ACSL5, TTBK1, PCDHB15, ADM5, MBP, MANSC1, PDE8B, C8orf34, SLC13A2, SUDS3P1, ITPR1, TP53INP1, SLIT1, RAB36, NAAA, PAX5, RPS27P22,
PLCH2, PTGR1, PHLDB3, MANEAL, BBS1, MPPED1, CORO1B, SYCP2, CAMK2N1, ZNF663P, UMODL1, BRSK1, EIF4E1B, AGPAT3, DBNL, MYRIP, IL31, EYA2, CLGN, ARAP3, CAP2P1, PCDHGA3, CYP4F8, SEC14L5, MNX1,
MAST1, ALDH3B2, SLC22A23, DYRK1B, CAMK1, CLDN34, PLEKHG7, AACS, PLPPR1, MAP3K11, NPY4R, IFNL3P1, AVIL, MMP24, CALML6, GABRD, KCNH6, MAJIN, PM20D2, AMD1, FAM3B, ZBTB45P1, TNFRSF14, ZSCAN16, GPR148,
SRC, UTY, ZNF321P, OTUB1, SIX6, CNKSR1, CNTN2, DHRS7, ACRBP, TLX1, BCL11A, ACTL7B, CRYBA2, SMAD9, MZF1, RDH11, SLC9A2, ARID1A, CXCR6, TBC1D3D, EVX1, MATK, CLSTN2, NMNAT2, NEFM,
TMEM176B, COBLL1, HPGDS, ZNF613, PDE9A, ATP10A, OTULINL, HTR6, MLPH, DTX3, NKX3-1, IGSF9B, PLEKHB1, IDSP1, PCDHGA2, SLC68A1, DDX11L5, CRMP1, ZG16B, ZNF132, GARIN6, VSTM2L, ITGA9, MARCHF4, PRSS42P,
TMEM42, ZBTB45, CARD14, SMDT1, LBX1, SLC38A11, ITM2A, FAM218A, PCDHGA5, HSD3BP2, MYEF2, CERS4, NAT16, SLC46A2, ZNF552, SLC27A3, GAS2L2, NPY6RP, SRSF8, GPR162, ATCAY, ADAP2, ANKRD17, LTC4S, KCNK7,
RPL23AP89, RAB3IP, NPM2, SH3GL1P3, CCDC125, HPCA, TREX1, TRAPPC6A, DENND2D, ARHGEF7, NOBOX, ZNF577, FXYD3, IQANK1, ACACA, ARHGEF26, ATP8B1, DISP2, PPP2R2C, IGHV7-81, FAAP20, CRACR2B, SLC45A2, ADAMTS13, DACT2,
FAM228A, EFNB3, FAM47E, TMED3, SF1, RNF208, ZNF385B, SCAMP5, CERS1, NCOR2, DEGS2, FNIP2, PLPP4, PRR5-ARHGAP8, KCNK12, TMEM238, WIZP1, NPBWR2, IRS2, MANSC4, LINGO3, RPS9P1, LRRC73, SLC4A3, ANKDD1A,
SCGB2A1, RFPL4AP6, RASA4CP, PCDHB10, METTL27, FAM170A, ENPP5, FGF13, GPX3, ZFP28, CFC1, MAN1C1, RFPL1, SHH, SIPA1L3, DPP7, KIAA1549, CDX2, PCDHGB2, ZNF542P, CUX1, RASSF6, SMPDL3A, ZNF667, BTN1A1,
KALRN, ARGLU1, ZNF649, PLA2G2A, GOLGA2P8, CTAGE6, ARHGDIG, KCNG2, MTCL3, S100Z, RBM14-RBM4, GRM2, BRD4, GLS2, DUSP29, SCUBE2, CPLX3, COX8A, TRBV29OR9-2, SIGLEC16, SETBP1, WWC1, SUGT1P3, EDN2, RPS6KB2,
TMEFF2, G6PC3, DNAH5, DNAI1, COL4A3, SLC22A24, GPR152, RPS6KA4, ARVCF, RELL2, GHRH, GLYATL1P2, ZNF418, EHF, ZNF550, ADARB2, TBC1D3H, GLYATL1P1, PCBP3, OMP, RPH3AL, ADGRB2, CCNG2, H3C11, TFF3,
BICD1, SYT2, CCSER1, TEX38, BMPR1B, CYCSP51, TAFA1, OLFM1, NF1P1, TMEM45B, CDHR2, CCDC158, GJB1, IGF1R, CYP2D6, BMX, PCP4, CACNA1G, PDCD4, ATP8A1, OTOP3, ATL1, PLEKHA7, AMACR, CHADL,
DTNB, TPSG1, MTHFR, MUS81, KCNK4, ZNF606, CPA6, RIC3, UGT3A2, HOMER2, GPR27, F12, PRPH, VIPR1, CAB39L, FOXS1, STEAP1, FIGNL2, PLA2G5, SCNN1G, AGKP1, PAWRP1, FBXL14, EPHA8, CCDC186,
TNFSF15, TMEM26, FMOD, NTF3, HLCS, KCNG3, MEX3B, CADPS, APOF, LRRC75B, CCN3, KCNN2, PAIP2B, SLC6A17, EIF5P1, TDRD6, SEMG2, DMXL1, MAGEB17, AP3B2, TXLNGY, RAB24, SOWAHB, DISP3, GSC,
GPR156, RPSAP47, RNF11P2, PLCB4, ECPAS, PBX3, EHD3, KLK2, CACNA1D, SFTPA2, ATP5PBP5, KDM2A, SLC26A1, LHX5, DNASE2B, FREM2, ABCB9, CAPN14, SSH2, SLC7A4, STX1A, TMEM151A, ZNF300P1, TRPV6, COL9A2,
CTXN3, OR1N1, TMEM210, TAC1, DUSP2, PCDHB14, SOX1, DNAJC30, GC, CRTC1, PI15, CCDC24, ATRNL1, MSX2P1, ZDHHC24, CTDSPL, TCF3P1, ARID5B, CUBNP2, KIAA0408, CARS2, PCDHB18P, FBXO25, TRIB1, CD164L2,
HMGN1P33, IRX3, LRRIQ4, SH3TC1, RXFP3, HPGD, DTX1, DLG3, PTPRN, PRAC2, IRF8, ADRB1, MDK, TAPBPL, DPYSL4, MIA3, TIMM8AP1, PRRT4, MLN, ARHGAP20, KL, RPS26P43, KLHDC8A, GRM4, CDK14,
N4BP2L1, SKOR1, INPP5J, ZNF614, SHANK2, GPRIN1, NUMA1, IGFBPL1, PTPRCAP, DDX43P3, CASD1, RNF133, DLX6, STON1-GTF2A1L, XDH, ATP12A, TMEM145, B3GAT1, PAX2, C2CD4D, EEF1DP4, NF1, PKD1P5, BICDL2, HIGD1C,
KIAA0319, OACYLP, IMPG1, AFF1, PTGDR, PGBP, PROM2, BTC, SLC22A11, ZNF71, RHOD, TUBA3E, LKAAEAR1, FRMD4B, RORC, PHF14, GUCA2A, SLC18A3, USP43, HYLS1, KDF1, RTN2, MAF, RCAN2, LRFN2,
IL20RA, PRRG2, RAB6C, CCDC160, GLYATL1P4, DLL1, ELN, LRRTM3, GPR142, DLX5, RAB6C-AS1, CELF6, ADIRF, HABP2, CACNA2D2, HID1, ZNF835, SUOX, ESRP1, GHRHR, CATSPERT, MAGEL2, CDK3, CASTOR1, SLC35E2A,
DLX1, DNAJC4, ZNF839P1, SELENOP, GSTT2B, JAG2, CBR4, BSCL2, UNC80, FZD8, HRH3, CCS, HAO1, DAP3P1, RGS7, CCDC183, ISCA1P4, BAIAP2L2, RENBP, SYNGR2, ANKRD10, CAMK2B, ACP4, ANKRD63, C1QTNF1,
CCDC159, ZNF519P3, KCND3, RGS4, KCNK13, MPC2, ACOT4, ZNRF2P3, HLA-DPA3, WASF3, UGT2B24P, EMILIN2, ZNF563, TRPM8, FABP7P1, NBEA, ZNF502, TNK2, ANO7, SLC6A20, WDR24, RNF224, HBM, BGLAP, HOOK2,
CHD3, TPBGL, RAB20, GREB1, ERG, TRGC1, KCNQ2, BARHL1, ZNF229, FASN, TTC36, PTPRJ, ARHGAP28, ZNF883, DIRAS2, ZPBP, PCDHA2, NCALD, RPL29P3, IGHV1OR15-6, MERTK, ZNF439, MT1E, PYGO2, MAGEH1,
ANKRD22, PAX9, RGL2, CNTFR, KISS1R, PLAAT2, RAB3D, CDH1, TRPM5, COL2A1, PLA2G7, FBXL22, KSR2, ZFP3, MAPRE1P3, CCNL2P1, PPP3CA, SSH3, FAM117B, CLDN4, HTR3E, PSD, MAPK8IP1, PCDH1, CYP2J2,
TRAF1, MKRN2OS, CYP4F24P, CD5, PLPP5, TMED6, SHISA3, TDP2, KCNC1, BCHE, LRATD1, SAMD13, SPINT1, PVALEF, FBXO46, DPF2, APH1B, RNF157, PCDHB7, ATOH1, SCN2A, LNX1, TRBV20OR9-2, YIF1A, IFT140,
CKMT1A, DBP, IGFBP2, VN1R12P, RUNDC3A, SCARB2, RPS6KA6, IQSEC3P1, MTCL2, HMGB1P17, CCDC87, HOXD3, GALR3, KLHDC7A, ITLN2, KLKP1, SFTPC, SCOCP1, SSTR5, IRF5, APELA, FBRSL1, MYL6P1, NSUN7, CHPT1,
GLYATL1, HHIPL1, RIMS1, CASZ1, QPCT, CRB3, CDH26, GPR45, NTNG2, CABP4, OR7E46P, ZNF625, TTLL10, MACROD1, ETV2, SLC24A2, VHLL, PLA2G6, GRHL2, NDUFV3, ICA1, TSTD1, PCDHGA9, MMP28, UQCC2,
USP51, HSFY2, DOK7, CCDC110, SPTSSB, RBM4B, FA2H, REM2, GPR160, C8G, TRGV10, MT1F, MT1DP, CDH7, JMJD7, OAZ3, POU2AF3, FAM13B, ANKRD20A10P, SLC22A12, PPFIBP2, FAM53C, GSTT2, OR2AE1, NRXN3,
RORB, NRG2, RPL23AP32, SESN3, MAP9, GJB6, FCAMR, BRD3, ULK3, MTATP6P16, SARM1, ACP3, MAPK13, HNF1B, BOK, NR0B1, GPR137, RNF130, EHMT1, ATP2C2, FAS, TRPT1, ADAMTSL2, AKT3, SLC6A18,
LRRC37B, ADI1, CYRIA, ZNF630, RGS7BP, IFNAR1, NISCH, NKX6-3, EIF1AY, ARHGEF37, ZNF470, PATE2, MTARC1, MYH7B, ADAM1A, OR6F1, SCGB1D2, CCL28, CCDC88B, GNG4, BPIFA4P, TBC1D17, AVPR1B, RPL23AP44, BANK1,
SLC22A3, HMGN2P46, UPK3A, RAB39B, DDX25, PGAM2, EIF4EBP3, ALDH1A1, NSG2, GPR6, HOXB13, HOXC4, PIGP, AMER3, SLC44A3, UNC13A, SLC17A4, FAM90A28P, IQCN, TRMT112, TRIM60P18, TUSC1, PRSS8, LRFN1, PRRT3,
SSPOP, EEF1A1P41, BIK, GARIN5A, GRIN3A, TMTC2, ELL2, ARHGAP6, CHD6, KCNQ1, FOXA1, TSSK1A, RAB3A, RASD2, KLK15, KAT5, SLC25A29, STIP1, SMIM31, LRRC14B, FFAR2, CA4, RASGRF1, SPOCK3, EPDR1,
IGHV5-78, CRISP2, ANKS1B, PRAC1, VWA1, TCHH, ACE, FMN2, ARFGEF3, RPL7P16, FUT7, PLPPR4, ZNF827, OR9A2, SH3YL1, NFASC, BIN1, GPR88, BRINP1, ROS1, SHROOM2, DLL3, BMP7, GPRC5D, INSM2,
ING1, CPNE9, PARP11, CALR3, FABP9, TSC22D1, ZNF536, ZDHHC8BP, CARMIL2, RPS26P45, HBQ1, ANKRD13B, EPHA10, C1QBPP2, HLA-DRB1, COLEC12, NEDD4L, CD9, PHB1P19, CIMAP2, MYZAP, USP9Y, SLC35F3, NRXN1, GAPDHP22,
ANKRD53, EPHA6, NTN5, SLC25A18, ASB14, SNX32, KCTD16, SNCB, NAXD, KCNMA1, MAOA, RHOBTB3, PLA2G4F, BMS1P3, KCNS3, ADRA2A, ST14, TIGD3, LGI1, MTCO3P16, LIG3, JAKMIP1, SPTBN4, RNF148, SPDEF,
CWH43, EPN3, EXOC3L1, PRIMA1, KCNT1, BICRA, HIPK2, SAMD11, SFTPD, SPON2, DZANK1, PCDHB4, HSBP1L1, DNAH10, ADGRG7, DOCK7, TCEA1P3, AGTR1, CCDC177, PTGER2, GGTLC3, RASSF10, FAM149A, HSF2BP, KRT72,
CELA3A, PDYN, IGSF9, SGSM2, OR52I2, PTPN3, ASB9, ARHGAP32, JPH1, COBL, SLC26A11, KRTAP5-11, ATXN2, MAP2, CYP4X1, FHOD3, PCDHAC1, TBC1D3L, TMPRSS2, PNPLA7, AGAP2, SMARCE1P6, NETO1, CSGALNACT1, ZSCAN1,
MAL2, EIF4E2P1, TXNDC16, ZNF880, ZNF415, GBX1, SCNN1B, RPS4Y1, DPYSL5, GRIK5, NAP1L2, AMH, GMPR, SDR42E1, ZNHIT2, FKBP11, RSPH1, IGLL3P, TNFSF13, TRPC7, PEX11A, FOXB2, BNIP3P15, CCDC40, DPH1,
NKX2-3, MYH13, RFX6, LOXL1, LUC7L3, OR11H4, LIMCH1, VLDLR, GALNT9, ZNF837, GNMT, PPP1R9A, SETD1B, RALGDS, FOLH1, PEX10, MTND2P11, SOX30, SLCO5A1, WIF1, PDZD4, C1QTNF8, EBF4, PROCA1, LIPM,
MGP, SLC2A12, TPM3P6, ME3, RASL10B, PLAAT4, SMOC2, ZBTB32, HMGCS2, PCDHA13, RHBDF1P1, ADGRF5, ARF1P2, MORN5, TMEM235, YPEL1, TUB, FAM89B, CARTPT, SBK1, PRSS3, CXADRP2, SDR9C7, MPRIPP1, MTND1P11,
OR6B2, SLC6A11, HOXA6, ZNF814, LMAN1L, SLC9A7, PROP1, MAP4K2, AIMP1P1, ANKH, DALRD3, SPIDR, MMP21, NEFH, GOLGA7B, CGREF1, SLC44A4, ANK3, PEBP4, FAM110B, CHRNB2, DUSP8P2, SIAH3, FZD10, NPW,
STPG2, HOXD8, RNASEH2C, SOSTDC1, OR5C1, GRK3, PTK2B, LAMA3, TMEM134, PRKCD, GUCY1A2, SULT4A1, MLXIP, TRGV3, A3GALT2, UBE2V1P5, MTERF4, GPR179, ITIH4, ZNF844, RAP1GAP, UMOD, TAS2R42, PGPEP1L, COX6A1P3,
PGAM1P7, TMA16P1, NOXA1, SMTNL2, ARHGEF16, HECTD4, LSMEM1, CHGB, SNED1, PRR23D2, RNF186, CACNA1H, SLC30A4, PLEKHG4B, SPHK2, TMEM240, GMNC, MCF2L, IL1R1, ZKSCAN7, UBE2E2, OR52W1, MTHFS, DNAH8, CCT8L1P,
MTCO1P11, CHMP4C, ZNF671, MESP1, VSTM5, ATP1A3, IL17RC, OR2S1P, RABGAP1, SEC22C, NUP210P3, MGAM, NDN, TACSTD2, SGK2, UNC79, OSBPL5, SRRM3, NPR3, RTN3, RFPL2, ZFP37, TLR9, MOGAT1, TNRC6C,
GBGT1, KIF5C, PHF21B, INSL5, RXYLT1, KCNN1, SLC12A1, FBLN2, RIMBP2, PMVK, ENTPD2, CHRM4, SPATC1, SYT5, NF1P9, CEACAM20, CYSRT1, TDRP, PBOV1, SLC24A5, H2AJ, SLC8A2, PRB3, OTOF, CARMIL3,
SGSH, BHLHA9, CANT1, SNX22, CAPN5, DNASE1, HSFY3P, ATP6V1B1, BAIAP2, ZNF615, CACFD1, CCDC78, STMN3, NTSR2, PTPRT, RHOU, ZNF568, TTR, WNK2, PLEKHN1, PLXNB3, MAP6, REPS2, FNTAP2, HEXD,
ZFP82, ZNF491, TIGD5, CBFA2T2, PYROXD2, CDY4P, CA10, TOX3, POLM, CAMKK2, ZNF582, TCTA, TTC9B, SYT4, CRELD1, NEURL3, ZNF544, TMEM150C, COL26A1, FAM43A, SECTM1, MYADML2, RGS9BP, DSCAM, ARHGEF38,
ISX, PKIA, SPA17P1, MAPT, THAP12P7, SLC36A1, PCDHB19P, ZBTB18, ZBTB20, BCL9, BSN, SAXO1, ERC2, LHX3, SLC16A8, CAMSAP3, MYL5, RPL3P1, LMX1A, EPHX2, RETREG1, ELF5, VPS51, IRF7, PATJ,
YTHDC1, SLC2A7, XKR7, IL17RD, SCYL1, RAB25, NEK8, TOM1L1, SLC1A7, PRB4, SKIC3, ERICH2, INPP5K, ERP27, TMEM54, GPRIN2, ZBTB7B, ST6GALNAC1, CDC50B, ARHGEF4, SULT1C3, ARG2, CASKIN1, PGK2, TAS2R46,
NRCAM, CCDC74A, ILDR1, SLC15A2, SHE, ZNF256, MYO7B, DYTN, GOSR1, SCGN, FBXL16, SYT17, LRRN1, LRRC4C, ARMC12, KLRG2, CNTNAP2, PSCA, EFNB2, KIR3DL1, TMEM121B, TRIML1, NXPE1, LTO1P1, IRF6,
WFDC6, LAMB4, C1orf94, RPL23AP85, ANKRD34C, TM7SF2, RASAL3, FOXP1, MCTP2, TUBA8, DNAH2, ZSCAN18, SPPL2C, DMGDH, PRR18, TAS2R31, CACNA1B, GADD45G, SLC25A27, COL28A1, FAM222A, ZBTB22, IL3RA, TMEM89, NLRP2,
FREM1, HS6ST2, MAP7D2, FLRT1, IGLV1-50, KCNJ12, NDUFB10P2, MS4A8, GABRA5, RPL13AP17, MPL, SCN3B, MTCO2P16, VENTXP6, BCO1, KCNH2, TFAP2E, SCG3, SI, KCNK17, SEPHS1P1, KAAG1, TMC5, PRB2, OVOL1,
CREB3L4, GOLM1, RIMS4, GRIP2, MAP1LC3A, OR1J1, ASTL, EPN1, FUZ, CIMAP3, PLAAT3, CST2, INSM1, KLK14, SNX15, XRRA1, GRAMD2B, SLC39A2, FGD4, KRT8P28, ABHD1, SGSM1, TSSK2, PLA2G4C, TAS2R43,
LOC102724560, STK32A, MGAT5B, CABS1, PDIA2, PLA2G1B, CACNA2D1, ELAPOR1, DYNLRB2, SLFN13, MAFB, CCNO, PLIN1, STYK1, TMEM198, LARGE2, WEE2, LENEP, AGAP12P, KCNS2, NAALADL2, BCAS2P1, STXBP5L, TESK2, EPCAM,
SFXN2, BRSK2, FOXD3, NPY2R, RAMP1, ZNF30, TAS2R40, LRRC9, VAX2, CLCNKA, OR7E47P, RIMS2, ASB11, IGSF21, TACC1, KIF12, GNRH2, TSPOAP1, PDE3B, PYGM, PKHD1, SRMS, PTCH1, AZGP1P1, SLC37A1,
ABCG1, LRCOL1, CHD5, WIZ, SERP2, PRLH, TMEM178A, KMT5B, ABCC8, MYOT, GTF2A1L, ANKRD65, RAP1GAP2, ARHGAP19-SLIT1, AKAP9, ASPG, KLF15, PERM1, CHRNA4, HNRNPA1P73, PCDHA12, PYY2, ZSCAN23, PLA2G4B, NPBWR1,
SIM2, METTL21C, ZBTB10, TEX29, OR1N2, ATP6V0E2, RGL3, ANKRD66, PGBD5, GDF1, PCDHB3, LAG3, HES3, ENG, GPR158, RNF138P1, PPP1R13B, IQSEC1, EPB41L4B, SMIM14, SEMA3E, HAGHL, CRISP1, NPDC1, ACTN3,
THEM5, CYP2U1, BPIFA2, DOP1B, NR4A1, CPLX1, FAM163B, WDR87, CHRNA2, ZNF350, SNAP25, UGT2B17, TMEM191B, OLIG1, MGST2, SLC25A6P1, PTPRN2, GDAP1L1, LCP1, NINL, NPY, ATOH8, TMCO4, ALB, C1orf116,
SNAP91, PCNX4, CTXN2, GOLGA2P4, MGAT4D, PCDHGB3, STEAP2, RNF113B, TRIM49D1, ALOX15, PATE1, ELSPBP1, NRXN2, ZMYND8, CLDN3, PRMT1P1, KCNH8, CKMT1B, MYOZ1, CST1, SPACA4, FOXN4, CILP, CDO1, UGT2B15,
FREM3, PCNT, FRY, ANGPTL3, TBC1D9B, DHRS13, IGSF22, MTND5P8, ARHGAP8, RPL21P44, B4GALNT3, RFPL3, IGHD, SCN8A, TRIM49D2, DDX11L8, CDK19, ZNF549, FBLL1, SHISA6, OR6V1, ASCL1, SEZ6, CBLC, GAPDHP66,
OGDHL, PPP2R5B, SLC45A3, GALNT3, ATOH7, OVGP1, HS3ST4, HOXA9, ZNF704, ZBTB16, KRT2, PCMTD1, RELA, AP1S3, MRGPRD, DDX50P2, VWA5B2, LGI3, STH, MEN1, CASTOR3P, CHDH, TC2N, MSH4, TMEM61,
LRSAM1, ATP2C1, ZNF677, KLK3, SLC29A2, NDRG1, SLC26A3, CORO2A, FRRS1L, ANKRD30BP1, ZNF135, NR5A2, EPHA1, TXNRD3, NWD1, NF1P2, TDRD1, RGS11, BCAM, SLC4A4, MTNR1B, TTLL6, DHDH, NDUFS8, HNRNPCP3,
RFPL4AP1, ZACN, MAPK8IP2, CUX2, ZNF652, PTPN6, SEMA4A, MGAT3, TUBA3D, TRGV9, PCDHA8, HSF5, CNKSR2, FIBP, FNBP1L, FOLH1B, TSPAN14, HRNR, LAMB1, MTND5P14, DEFB109B, ALDH7A1P1, MOGAT2, DDN, TMEM25,
NXPH1, ORM2, WDR97, CD302, MUC6, SVOP, RCC2P6, CDK2AP2, PKP1, DMRT2, ADARB1, EPHB3, ZNF610, PATE3, SELENOV, YES1P1, DAAM1, FAM174B, OR7E26P, SYNRG, FPR3, RFLNA, CNIH2, PCLO, CTNND2,
NANOGP7, SLC25A2, RFX3, BEX1, CALY, KIR2DL3, ZNF541, ENOX1, SRRM4, TDRD10, DLGAP1, FBP1, TRPV5, PPP3R2, PCNX3, ZNF763, PARD6A, ADAM7, CST4, NME5, NLRP11, WNT1, PHF12, CDK5R1, TSSK1B,
SYT7, TRGC2, LAD1, PRUNE2, SPDYE12, CACNG4, STAP2, ZFHX4, HMCN2, RIPPLY2, OR52I1, STAB2, HOXA13, TEKT5, CIB4, FRMD4A, FGF12, PTK6, ENTREP1, RPS21P4, KCNC2, GRK2, MAP3K19, CATSPER4, WDR17,
ZFHX2, CA12, TP53AIP1, TTLL2, RAB40B, ST6GALNAC5, ZNF876P, RSPO4, RWDD2A, FGFRL1, PCDHB12, BICDL1, PRLR, HIGD2B, GPSM1, CRYBA1, FAM110A, NPAS4, BOLA2P3, TPD52, ADAM2, TBC1D10C, ELOVL4, RAB6B, PRKY,
MAMDC4, SPMAP2, AQP12B, CYP7B1, RASEF, KIF7, TRGV5, VWA2, GSAP, STEAP4, DPY19L2, TMEM63C, GALNT18, NFIB, RAB39A, FZD4, DNALI1, DDX55P1, PCDHA11, TPM3P9, PACSIN1, FAM3D, AGR3, CYP4F23P, IDUA,
PAK4, PRRT2, ZNF718, DNAH9, KLHL3, ZNF462, ANKRD29, ZNF287, CACNG1, KIR2DL4, CLK3, LRTM2, PKP3, HENMT1, RASD1, CDC42BPG, GLYATL2, FAM184B, DENND4C, DIRAS1, NPPA, PCDHB2, KCNMB2, TMCC3, FAM234B,
PRKCZ, HMGB1P35, CHGA, PODXL2, CPLX2, RAB11FIP4, MTUS2, PELI2, ZNF233, TSPAN1, PTPN21, TLCD3B, MYBPC1, IRF2BPL, DRD2, TMC1, LINGO4, GRIA2, NGB, ZNF528, ELOVL2, TBX1, CHKA, BRD8, NHLH2,
SEBOX, PNMA3, GPR143YP, SLC25A45, APOD, ANKRD24, MYC, PGLYRP2, STX19, RBBP8NL, SPATA20, ROPN1B, TCERG1L, RAI2, TUNAR, TRMT112P3, HEATR9, GUCY2D, DPRX, SLC39A6, HSH2D, HMGB1P41, HLA-DMB, ZNF331, NEUROD4,
PRKCH, CNTN3, CNTN4, REG4, WNT8B, CYCSP34, OR13A1, GNA14, NRARP, PLEKHH1, ACSL1, BAD, GUCY1A1, RPL23P2, SLC12A8, CRISP3, CSNK1G2P1, CCDC188, CHRM1, NPY4R2, SIRAL2, CBY3, SORBS2, PLCB3, SUSD4,
NFIX, MYO1G, SPINK8, CSRNP3, GPR150, MMEL1, PCDH8P1, GARNL3, HMGB1P24, SEPTIN5, EMX1, CICP6, PRR23D1, TMEM178B, RAB17, B3GALT5, DACH1, ELOA3BP, ATP8B4, EFCC1, PCDH8, DHRS12, RHPN1, ADCY1, DLGAP2,
H4C13, SOHLH1, ZFY, SRSF9P1, FEV, SSBP3, MRPL15P1, LONRF2P1, INA, GAPDHP71, SPDYE17, SYN1, CNNM1, HSPA12B, ESRP2, SH3GL1P1, DLGAP3, UAP1L1, SLC26A10P, LPL, NKX2-2, DNMT3A, ENKD1, KCNJ3, ZNF141,
VN1R1, SMKR1, ZMYM2, QRFP, SRGAP3, PLK5, RBM15B, SLC34A3, CLEC3B, RBM47, MDFI, HOXC5, KRT73, MTND4P14, DCDC2, TSPAN8, ZIK1, NOP53, CRB2, IHH, C2CD4C, SLC5A4, BTNL9, RIPK4, COX18,
GPR149, SPZ1, TTC39A, OVOL2, ADCY5, TLE3, EEF1A2, STBD1, FAM222B, PCDHB16, HMX1, TMEM190, TRGVB, MMP10, PALM, RAB3C, SYNGAP1, HPN, MYT1, SLC4A10, SFTPA1, DMRTC1, PRR15L, PITPNA, KDM5D,
SPINT2, RPSAP70, CTBP1, BAK1P1, SRPK3, F5, TYW1B, PAX1, MARVELD2, CLDN7, JAKMIP3, PRR36, NET1, GCG, FSTL1, P4HTM, AGFG2, LEF1, DPP4, DOC2A, TMEM179, UGT2B4, XKR6, ABHD2, GCSHP3,
GLYATL1B, ZBTB42, CDK5R2, PELI3, ESRRA, DDX11L16, ARSD, ANKRD13D, HTR3A, NUTF2P6, TGM4, KCNQ3, VILL, PLA1A, TDRD5, IRX4, SEMA6A, PRRC2B, ADGRB1, BARX1, ZNF608, CCDC83, ERICH5, ATP2B2, CCDC179,
DPRXP4, KRT14, APOL5, MTCO1P3, STKLD1, TNFSF10, TRIM36, GRPR, DEFB132, PPFIA3, H1-0, EVPL, KIF25, NXPE4, TTC6, TRGV5P, EP300, PTPN20CP, FBP2, AKR1E2, CACNA1C, GABRB3, PTGFR, CCDC141, F13A1,
MFSD6L, RASSF3, SCN4B, RAB19, GDAP1, TLCD1, DIP2C-AS1, APLN, VSTM2A, ACTL7A, STRCP1, MGLL, ADIG, ZNF862, ENTREP2, IL36RN, C1GALT1P1, NCOR1, IL7, ACSS1, OR1K1, SLC52A3, ERGIC1, RIPPLY3, SPATA13,
BEND5, NIPAL2, CRHR1, BTD, PRR12, KIAA1217, CELF4, TBL1Y, CDC42EP2, MTND6P5, IP6K2, RPA4, CAMKV, RPL12P9, DUSP5P2, PCDHGB4, OR6B3, FAM81B, ACTL10, HNF1A
